PMC7523182-Table 2.XLSX-Lipid Metabolism pathways-NFYA NFYA
Homo sapiens, Enrichr library Rummagene transcription factors

Study: PMC7523182
Set type: gene sets mined from supplementary tables of open-access papers
Resource: https://rummagene.com/

Genes (29):
A4GALT, ACAA1, ACAT1, ACSM3, AGK, ALDH3B1, B3GNT4, CPT1A, CYP2D6, CYP2D7, CYP51A1, EPHX2, GAL3ST1, GDE1, HADHA, LPAR2, MBOAT2, MTMR7, NDUFAB1, NFYA, PEMT, PON1, SLC27A5, SLC27A6, SOAT1,
SRD5A3, ST6GALNAC4, STAT3, TSPOAP1
